Organism: Candidozyma auris
Source: Gene Ontology annotations
Aspect: biological process
Evidence codes: IEA electronic annotation

Genes annotated directly (3):
- CJI97_003275: acts upstream of or within, IEA
- CJI97_001045: acts upstream of or within, IEA
- B9J08_005581: acts upstream of or within, IEA

GO term: glycogen biosynthetic process
The chemical reactions and pathways resulting in the formation of glycogen, a polydisperse, highly branched glucan composed of chains of D-glucose residues.
Identifier: GO:0005978
Synonyms: glycogen anabolism; glycogen biosynthesis; glycogen formation; glycogen synthesis
Parent terms: is a glycogen metabolic process; is a glucan biosynthetic process
